mitochondrial complex III deficiency nuclear type 8
Drosophila melanogaster, Alliance of Genome Resources disease annotations

A mitochondrial complex III deficiency characterized by childhood onset of progressive neurodegeneration that has material basis in homozygous mutation in the LYRM7 gene on chromosome 5q23.

Identifier: DOID:0080117
Synonyms: MC3DN8
Parent terms: is a mitochondrial complex III deficiency
Evidence codes: IEA electronic annotation

Associated genes (1):
- CG34150 (uncharacterized protein): implicated via orthology, IEA based on LYRM7 (Hsa), MZM1 (Sce)
